Disease: schwannomatosis 2
Species: Homo sapiens
Database: Alliance of Genome Resources disease annotations
Description: A schwannomatosis that has material basis in germline heterozygous mutation in the LZTR1 gene on chromosome 22q11.2.
Identifier: DOID:0070481
Synonyms: LZTR1-related schwannomatosis; SWN2
Parent terms: is a schwannomatosis
Evidence codes: IAGP association of genotype and phenotype

Associated genes (1):
- LZTR1 (leucine zipper like post translational regulator 1): implicated, IAGP
